Gene list: BJAB
Species: Homo sapiens
Database: Enrichr library ARCHS4 Cell-lines
Set type: genes most highly and specifically expressed in a cell line or tissue across uniformly processed public RNA-seq samples
Resource: http://amp.pharm.mssm.edu/archs4

Genes (2395):
A1BG, AASDHPPT, ABCA6, ABCB10P1, ABCC12, ABHD5, ABHD8, ABI3, ACE, ACP3, ACSBG2, ACSL1, ACTG1P17, ACTG2, ACY3, ACYP1, ADA, ADAM19, ADAM28, ADAM3B, ADAM8, ADAMDEC1, ADAMTS19, ADAMTS7P4, ADAMTSL2,
ADGRB2, ADGRE3, ADGRE4P, ADGRF3, ADGRG3, ADGRG5, ADORA2A, ADORA3, ADPRH, ADSS1, AFAP1L2, AFF2, AGGF1P2, AGGF1P3, AGO1, AHCYP2, AHDC1, AICDA, AIF1, AKAP11, AKAP13, AKNA, AKR1A1, AKTIP, ALAS1,
ALDH3B2, ALDOC, ALG1L2, ALK, ALLC, ALMS1P1, ALOX12B, ALOX15P2, ALOX5AP, AMPD3, AMZ1, ANAPC16, ANGPT4, ANGPTL6, ANHX, ANKLE1, ANKRD13A, ANKRD13B, ANKRD33B, ANKRD34A, ANKRD34C, ANKRD37, ANKRD42, ANKRD44, ANKRD7,
ANXA2R, AP1B1P1, APBB1IP, APLF, APOBEC3G, APOBR, APOC4, ARF1P2, ARHGAP15, ARHGAP25, ARHGAP30, ARHGAP31, ARHGAP4, ARHGAP45, ARHGAP9, ARHGDIB, ARID1A, ARID4B, ARIH2OS, ARL11, ARL14, ARMC12, ARPC2, ARPP21, ART1,
ASB10, ASB12, ASB2, ASCL2, ASCL4, ASMT, ASPDH, ASPHD2, ASPNAT, ASS1P1, ASTL, ATAD2B, ATE1OSP, ATF5, ATG9B, ATP13A4, ATP1A3, ATP1B1P1, ATP2B2, ATP4A, ATP5MC1P5, ATP5MC2P3, ATP5PDP3, ATP5PF, ATP6V1E1P1,
ATP6V1G1, ATP6V1G2, ATP8A1, ATPAF2, AUNIP, AURKAP1, AUTS2, AVPR2, AWAT1, B3GALT4, B3GNT7, BACH1, BANF1P1, BANF2, BANK1, BARHL1, BASP1, BATF, BCAS4, BCHE, BCL11A, BCL2, BCL2A1, BCL2L11, BCL2L12,
BCL2L12P1, BCL6, BCL7A, BCORL1, BCRP3, BECN2, BEND3P1, BEND3P2, BEND4, BEND5, BEST4, BFSP2, BICDL1, BIK, BIN2, BIN2P1, BIRC7, BLK, BLNK, BMF, BMP2K, BMP7, BMS1P13, BNIP3P18, BNIP3P41,
BOD1L2, BORCS8-MEF2B, BPIFA2, BPIFB5P, BPIFC, BRD4, BRD9P2, BRSK1, BSND, BTBD6P1, BTBD7, BTG2, BTK, BTLA, BTNL2, BUB1B-PAK6, C10orf143, C1DP5, C1QL3, C1QTNF4, C2CD4C, C3AR1, C3P1, CABP1, CABYRP1,
CACNA1A, CACNA1E, CACNA1F, CACNA1S, CACNB1, CALCA, CALHM1, CALHM3, CALY, CAMK2B, CAMKV, CAMP, CAMTA1, CAPN11, CAPN13, CAPN14, CAPN5, CARD11, CARD16, CARMIL2, CARMIL3, CARNS1, CASP3, CASP5, CASQ1,
CASR, CBFA2T3, CBLN2, CBLN3, CBX4, CBX7, CC2D1A, CCDC102B, CCDC110, CCDC141, CCDC149, CCDC185, CCDC187, CCDC28A, CCDC28B, CCDC69, CCDC74BP1, CCDC78, CCDC85A, CCDC88B, CCDC88C, CCER2, CCL19, CCL23, CCL25,
CCL3, CCL3L1, CCL3L3, CCL4, CCL4L2, CCL5, CCM2L, CCND3P1, CCNE1, CCNG2, CCNJ, CCNJP1, CCNL2P1, CCR6, CCR7, CD180, CD19, CD1A, CD1C, CD200R1, CD22, CD244, CD247, CD248, CD27,
CD274, CD300E, CD300LB, CD33, CD37, CD38, CD3E, CD3G, CD40, CD48, CD52, CD53, CD5L, CD69, CD70, CD72, CD74, CD79A, CD79B, CD80, CD83, CD84, CD86, CD99P1, CDC14C,
CDC27P1, CDC37P1, CDC42SE2, CDCA4, CDH22, CDH23, CDK14, CDK5R2, CDKN2AIP, CDKN2D, CEACAM21, CELA1, CEND1, CENPM, CENPS-CORT, CENPU, CENPUP2, CENPV, CEP120, CEP57L1P1, CES3, CES4A, CES5A, CFAP119, CFAP46,
CFAP61, CFAP73, CFAP97, CFAP99, CGB1, CGB2, CHAC1, CHAT, CHCHD10, CHCHD7, CHIT1, CHN2, CHRNA4, CHRNA6, CHRNE, CHST4, CICP11, CICP19, CIITA, CILP, CIMAP1D, CIMIP2A, CIMIP2B, CIR1P1, CISD1P1,
CKBP1, CLC, CLCA1, CLCN4, CLCNKA, CLDND2, CLEC17A, CLEC4A, CLEC6A, CLEC7A, CLECL1, CLIC5, CLK3P2, CLPS, CLRN2, CLUHP4, CNBD2, CNFN, CNGA3, CNGA4, CNIH2, CNN2P12, CNN2P9, CNOT4, CNR1,
CNST, CNTN2, CNTNAP4, CNTRL, COCH, COL19A1, COL20A1, COL23A1, COL4A3, COL5A1, COL6A4P2, COL9A2, COP1, COPS7B, COQ10A, CORO1A, CORO2B, CORO6, COX6B1P4, COXFA4L2, CPA6, CPEB2, CPEB3, CPEB4, CPLANE2,
CPLX3, CPNE5, CPNE6, CPNE9, CPXM1, CRACR2A, CRB2, CREB3L1, CREBBP, CREBRF, CRHBP, CRIP1, CRIP3, CROCCP4, CROCCP5, CRYBA4, CRYBB1, CRYBB2, CRYBB2P1, CRYGC, CSF2RB, CSMD2, CSPG4P13, CSPG4P4Y, CSRNP3,
CTBP2P2, CTBP2P5, CTNNA3, CTNND2, CTSO, CTSS, CUL1P1, CUX1, CUX2, CX3CR1, CXCL10, CXCL11, CXCL13, CXCL17, CXCR3, CXCR5, CXXC5, CYBB, CYCSP2, CYFIP2, CYMP, CYP11B1, CYRIA, CYSTM1, CYTH1,
CYTH4, CYTIP, DACT3, DAPP1, DCAF13P1, DCT, DCUN1D1, DCUN1D5, DDA1, DDI1, DDIAS, DDIT3, DDIT4, DDN, DDTL, DEFB124, DENND10P1, DENND1C, DENND6B, DERL3, DGAT2, DGAT2L6, DHRS7B, DHX15, DHX40P1,
DICER1, DLEC1, DLG2, DLGAP3, DLL1, DLL3, DMRT2, DMRT3, DMRTC1, DMRTC1B, DMWD, DNAAF3, DNAH6, DNAI1, DNAI2, DNAI3, DNAJA1P6, DNAJC18, DNAJC27, DND1P1, DNM1P31, DNM1P34, DNM1P38, DOC2A, DOC2GP,
DOCK2, DOCK8, DOK3, DOK7, DPEP2, DPF1, DPRXP2, DRC10, DRC5, DRC7, DTX1, DTX2P1, DUSP10, DUSP12, DUSP2, DUSP5, DUSP8P5, DUX4L16, DUX4L17, DUX4L19, DUX4L26, DUX4L50, DYNLT2, DYRK1B, DYTN,
E2F2, E2F5, E2F8, EAF2, EAPP, EBF1, ECM1P1, EDN3, EED, EEF1A1P11, EEF1A2, EEF1DP4, EEIG1, EEPD1, EFCAB5, EFCAB8, EFNA3, EFR3B, EGLN3P1, EGR1, EGR2, EGR3, EGR4, EHD3, EI24P1,
EID2B, EIF1AXP1, EIF4BP6, EIF4E1B, EIF4EBP2, EIF4EBP2P2, EIF4EBP3, EIF5P2, ELF1, ELK2AP, ELK2BP, ELK4, ELL3, ELMO1, ELMO2, ELOA3BP, ELOA3P, ELOB, ELOVL4, EMBP1, EMID1, EML6, EMSY, ENAM, ENDOU,
ENHO, ENO2, ENPP4, ENPP5, ENPP6, ENPP7, ENPP7P2, ENPP7P5, EP300, EPC2, EPHA5, EPHA7, EPHX3, EPSTI1, ERICH1, ERICH6, ERMN, ERP27, ERVV-1, ESPNL, ESPNP, ESR2, ETF1P3, ETS1, ETV3L,
EVC2, EVI2A, EVI2B, EXOSC1, EZH2, F12, FABP6, FAM107B, FAM117A, FAM124B, FAM131C, FAM135A, FAM153CP, FAM163B, FAM167A, FAM182B, FAM193A, FAM209B, FAM222A, FAM228A, FAM32BP, FAM47DP, FAM53B, FAM53C, FAM78A,
FAM81A, FAM86GP, FAM86HP, FAM90A13, FAM90A17, FAM90A26, FAM90A2P, FAR1P1, FAT3, FBXL14, FBXL7, FBXO41, FBXO48, FBXW4, FBXW7, FCER2, FCGR2B, FCGR2C, FCMR, FCRL1, FCRL2, FCRL3, FCRL4, FCRL5, FCRLA,
FCRLB, FDPSP3, FDX1, FEM1AP4, FERMT3, FES, FEZF2, FFAR1, FGD2, FGD3, FGD5P1, FGD6, FGF3, FGF4, FGR, FHL5, FLI1, FLT3LG, FMN2, FMO2, FNBP1, FNBP4, FNDC1, FNDC11, FNDC9,
FNIP1, FOLR2, FOSB, FOXB2, FOXD3, FOXI1, FOXI2, FOXJ3, FOXL1, FOXO1, FOXO6, FPGT-TNNI3K, FPR1, FRAT1, FREM3, FRG2B, FRG2FP, FRG2KP, FRMPD3, FRS3, FSCB, FSCN3, FTH1P16, FUT2BP, FUT7,
FYN, GAB4, GABARAPL3, GABRB2, GALNT14, GALNT8, GAN, GAPDHP36, GAPDHP54, GAPT, GARIN1B, GAS7, GATA4, GCHFR, GCK, GCSAM, GCSHP3, GDF11, GDPD5, GEMIN7, GEMIN8, GFI1, GFI1B, GFRA3, GFRA4,
GFY, GGA3, GGT1, GGT4P, GGT5, GGTA1P, GGTLC2, GGTLC4P, GGTLC5P, GH1, GHRHR, GIGYF1, GJA1P1, GJA3, GJA8, GJA9, GLCCI1, GLI1, GLTPP1, GLULP5, GLYATL1B, GMIP, GNAI2, GNAI2P2, GNAO1,
GNAT2, GNAZ, GNB3, GNG13, GNG2, GNG7, GNG8, GNGT2, GOLGA2P1, GOLGA2P11, GOLGA2P8, GOLGA6A, GOLGA6C, GOLGA6L6, GOLGA8A, GOLGA8DP, GOLGA8EP, GOLGA8F, GOLGA8O, GOLGA8UP, GOLM2P1, GPA33, GPAT2, GPER1, GPR132,
GPR137B, GPR17, GPR174, GPR18, GPR180, GPR45, GPR61, GPR65, GPRIN3, GPS2P1, GPS2P2, GPSM3, GPX7, GRAP, GRAPL, GRIK5, GRK3, GRK6, GRM8, GSG1L, GSPT2, GSTA10P, GSTM1, GTSF1, GUCA2B,
GUCD1, GUCY1A1, GUSBP4, GUSBP5, GYPC, GZMM, H1-5, H2AC12, H2AC14, H2AC15, H2AC16, H2AC17, H2AC19, H2AC20, H2AC21, H2BC11, H2BC12, H2BC12L, H2BC13, H2BC14, H2BC17, H2BC18, H2BC20P, H2BC21, H3C10,
H3C12, H3C13, H3C14, H3C15, H4C11, H4C12, H4C16, HAGHL, HAPLN4, HAS1, HAUS6P2, HAVCR2, HBD, HCAR2, HCAR3, HCG4P3, HCG4P8, HCK, HCLS1, HCN1, HCST, HDAC9, HECA, HERPUD1, HES5,
HEXIM1, HGF, HIC1, HIF1AN, HIGD1AP10, HIKESHI, HINT3, HIVEP2, HIVEP3, HK2P1, HLA-B, HLA-DMA, HLA-DMB, HLA-DOA, HLA-DOB, HLA-DPA1, HLA-DPB1, HLA-DQA1, HLA-DQA2, HLA-DQB1, HLA-DRA, HLA-DRB1, HLA-DRB2, HLA-DRB3, HLA-DRB5,
HLA-T, HM13, HMGB1P1, HMGB1P18, HMGB4, HMGN2P20, HMOX1, HNRNPA1P32, HNRNPA1P35, HNRNPA1P50, HNRNPA1P57, HNRNPA1P70, HNRNPA1P76, HNRNPA3P15, HNRNPA3P16, HNRNPA3P2, HNRNPFP1, HOXA1, HOXA6, HOXC4, HOXC5, HPDL, HPRT1P1, HRH3, HS3ST4,
HSD17B14, HSF5, HSH2D, HSPA7, HSPA8P6, HSPB7, HTR3A, HTR3D, HTR3E, HTR4, HTR5A, HVCN1, HYCC2, ICAM3, ICOSLG, IDS, IFI30, IFNA21, IFNB1, IFNL3P1, IFNL4, IFNLR1, IGHA1, IGHA2, IGHD,
IGHE, IGHG1, IGHG2, IGHG3, IGHM, IGHV1-24, IGHV3-13, IGHV3-15, IGHV3-19, IGHV3-33, IGHV4-34, IGHV4-59, IGHV5-78, IGHVIII-38-1, IGKC, IGKV1-33, IGKV1OR10-1, IGKV1OR2-108, IGKV3OR2-268, IGLC1, IGLC2, IGLL1, IGLL5, IGLV1-36, IGLV3-1,
IGLV4-60, IGLV5-37, IGLV6-57, IGLV7-46, IGSF21, IKZF1, IKZF3, IKZF5, IL10, IL10RA, IL12RB1, IL13, IL16, IL17C, IL19, IL21R, IL23A, IL23R, IL25, IL27RA, IL2RA, IL2RB, IL2RG, IL4I1, IL5,
IL9RP4, ILDR1, ILDR2, ILF2P2, ING2, INHBC, INKA1, INO80B-WBP1, INO80D, INPP5D, INPP5J, INSL3, INSRR, IP6K2, IPCEF1, IPMK, IPO8P1, IRAG2, IRF5, IRF8, IRGM, ISCA1P2, ISG20, ITGAD, ITGAL,
ITGAM, ITGAX, ITGB2, ITGB7, ITLN1, ITPKB, ITPRID1, ITPRIPL1, ITSN2, IZUMO4, JAK3, JAKMIP2, JAKMIP3, JAZF1, JCHAIN, JMJD1C, JPH4, JRKL, JSRP1, JUNB, JUND, KASH5, KATNAL1, KBTBD3, KBTBD8,
KCNA4, KCNA6, KCNAB2, KCNC3, KCNH4, KCNH8, KCNIP1, KCNIP2, KCNJ1, KCNJ11, KCNJ3, KCNK10, KCNK12, KCNK15, KCNMA1, KCNMB4, KCNN2, KCNN3, KCNQ1, KCNQ4, KCNQ5, KCP, KDM6B, KERA, KIAA0040,
KIF21B, KIR3DL2, KISS1R, KLF12, KLF13, KLF15, KLF3P1, KLHDC7B, KLHL11, KLHL14, KLHL24, KLHL29, KLHL30, KLHL32, KLHL6, KLK1, KLK15, KLKP1, KLRF2, KLRG1, KMT2C, KNCN, KREMEN2, KRT18P15, KRT18P31,
KRT18P63, KRT77, KRT8P30, KRT8P46, KRT9, KRTAP10-10, KRTAP10-2, KTI12, KYNUP3, LAMTOR3P1, LAMTOR5, LANCL3, LAPTM5, LAT2, LBH, LCK, LCN1, LCN10, LCOR, LCP1, LCP2, LDC1P, LDLRAD4, LEF1, LGALS2,
LGALS9, LGALS9B, LGALS9C, LGR6, LHX3, LILRA3, LILRA4, LIMD2, LIMS2, LIN28B, LIN54, LIN7B, LINGO3, LIPE, LIPF, LIPI, LIPN, LKAAEAR1, LMAN1L, LMO2, LONRF1, LOXHD1, LPA, LPAL2, LPAR5,
LPIN1, LPXN, LRCH1, LRRC14B, LRRC25, LRRC26, LRRC32, LRRC37A11P, LRRC37A12P, LRRC37A5P, LRRC37A9P, LRRC4, LRRC43, LRRC72, LRRK2, LRRTM3, LRRTM4, LRTM2, LSAMP, LSM11, LSP1, LST1, LTA, LTB, LTC4S,
LY86, LY9, LY96, LYL1, LYPD6B, LYRM1, LZTS1, MAB21L1, MADCAM1, MAEL, MAML3, MAP1LC3B, MAP2K1P1, MAP3K7CL, MAP3K8, MAP3K9, MAP4K1, MAP4K2, MAP6, MAPK10, MARCHF9, MAST1, MAST3, MATN1, MATN4,
MBL3P, MBNL1, MBP, MC2R, MC4R, MCOLN2, MCTS2, MDS2, MED10, MED12L, MED26, MED7, MEF2B, MEF2C, MEF2D, MEIKIN, MEMO1, MFAP4, MFNG, MFRP, MFSD2A, MGAM, MGAT3, MIDEAS, MILR1,
MIPEPP3, MIR1199, MIXL1, MKI67P1, MKNK2, MMP25, MMP9, MND1, MOB3A, MOCS1P1, MORF4L1P1, MPEG1, MPPED1, MPRIPP1, MPV17L2, MPZ, MRAP, MROH2A, MROH2B, MROH4P, MRPL2P1, MRPL48P1, MRPL49P2, MRPL51P2, MRPS18C,
MRPS31P2, MRTFA, MS4A1, MS4A14, MS4A15, MS4A18, MS4A4A, MS4A7, MSANTD4, MTATP6P13, MTCO1P12, MTCO1P2, MTCO1P40, MTCO1P6, MTCO2P22, MTCO3P16, MTCO3P22, MTCO3P9, MTCYBP19, MTCYBP24, MTF1, MTHFD1P1, MTHFD2, MTHFD2P5, MTHFD2P7,
MTMR8, MTND1P15, MTND1P23, MTND1P36, MTND4LP30, MTND4P12, MTND4P24, MTND4P29, MTND4P9, MTND5P11, MTND5P24, MTND5P25, MTND6P18, MTND6P19, MTND6P4, MTRNR2L1, MTRNR2L12, MTRNR2L5, MTRNR2L7, MTRNR2L8, MTUS2, MUC12, MUC22, MUC7, MUCL3,
MYADML2, MYBL1, MYBPC1, MYBPC2, MYBPH, MYBPHL, MYH7, MYH8, MYL11, MYL2, MYO15A, MYO1G, MYO3B, MYO5BP3, MYO7B, MYOC, MYT1, MZB1, N4BP2L1, N4BP3, NANOS3, NAPSB, NAT16, NBEAL2, NBPF7P,
NBR2, NCF1, NCF1B, NCF1C, NCF4, NCKAP1L, NCKAP5, NCOA2, NCOR1, NCR2, NCR3, NDP, NDUFA2, NDUFA3, NDUFAF4P1, NDUFS6P1, NEIL1, NEK6, NENFP2, NEUROG2, NFAM1, NFATC1, NFATC2, NFATC4, NFKB2,
NFKBIB, NFKBID, NFKBIE, NGFR, NHLRC3, NHLRC4, NIN, NINJ1, NINJ2, NKG7, NKX6-2, NLGN4X, NLRC3, NLRC4, NLRC5, NLRP11, NLRP13, NLRP2, NLRP4, NLRP7, NME5, NMNAT3, NOB1, NOL8P1, NOS2P1,
NOX3, NOXA1, NPAS4, NPBWR2, NPIPA8, NPIPB1P, NPM1P31, NPM2, NPPA, NR3C2, NR4A1, NR4A3, NR6A1, NRADDP, NRAP, NRN1, NRROS, NRSN1, NRXN2, NSG2, NSMCE1, NSMCE2, NSUN5P2, NT5DC4, NT5M,
NTAN1P3, NTN3, NTNG1, NTNG2, NUDT1, NUDT8, NUGGC, NUP210P1, NUP42, NUTF2P7, NUTM2A, NUTM2HP, NXPH4, OAS2, OCEL1, OCIAD2, OCSTAMP, ODF1, OGG1, OLIG3, OMP, OPRL1, OR10AB1P, OR10AE3P, OR11I1P,
OR13C5, OR13D1, OR1B1, OR1F12P, OR2AO1P, OR2B3, OR2C1, OR2G1P, OR2L13, OR2L5, OR2U1P, OR2V1, OR4C4P, OR4D1, OR52B3P, OR52B4, OR52B6, OR52P1, OR55B1P, OR56A3, OR56B1, OR5B12, OR5B21, OR5C1, OR5H8,
OR6T1, OR7E106P, OR7E115P, OR7E15P, OR7E16P, OR7E21P, OR7E26P, OR7E29P, OR7E36P, OR7E41P, OR7E47P, OR7E4P, ORAI1, ORAI2, ORC6, OSCAR, OSM, OTUD7A, OVOL3, P2RX5, P2RY10, P2RY12, P2RY13, P2RY8, PACSIN1,
PAG1, PAIP2, PAIP2B, PAK1, PAK6, PALD1, PANK3, PAOX, PAQR4, PARD6A, PARP11, PARP14, PARP1P1, PARP8, PARVG, PATL2, PAX2, PAX5, PBXIP1, PCDHGB2, PCDHGC4, PCED1B, PCMTD1, PCNPP4, PDCD1,
PDCD4, PDCL2, PDE1B, PDE4A, PDE6H, PDGFD, PDLIM1P1, PDZRN4, PEBP1P3, PEBP4, PELI1, PFKFB3, PFN4, PGA4, PGAP2, PGLYRP4, PHC1, PHC1P1, PHC3, PHF21B, PHLPP1, PHOSPHO1, PI16, PIANP, PIGL,
PIK3AP1, PIK3CD, PIK3CG, PIK3IP1, PIK3R5, PIK3R6, PILRA, PIP4K2A, PIP5K1B, PITX1, PKD1L1, PKD1L3, PKHD1L1, PKIG, PKNOX2, PLA2G10, PLAG1, PLCB2, PLCG2, PLCL2, PLD4, PLEK, PLEKHA2, PLEKHB1, PLEKHG1,
PLEKHJ1, PLEKHM1, PLEKHO1, PLEKHO2, PLPP4, PLPP7, PLXNC1, PMS2P2, PMS2P7, PNKD, PNOC, PNRC1, PNRC2, POLD4, POLE4, POLK, POLM, POLR3DP1, POLR3KP2, POM121B, POM121C, POM121L9P, POTEA, POU2AF1, POU2F1,
POU2F2, POU3F1, POU3F3, POU4F2, POU5F1P6, POU6F1, PPDPF, PPEF2, PPFIBP2, PPIAP19, PPIEL, PPM1K, PPM1L, PPP1R14BP3, PPP1R16B, PPP1R1C, PPP1R26P4, PPP1R2P1, PPP2R3B, PPY2P, PRAMEF14, PRAMEF15, PRAMEF8, PRAMENP, PRB1,
PRB4, PRCD, PRDM1, PRDM12, PRDM15, PRDM2, PRIMPOL, PRKACG, PRKAR1AP1, PRKCB, PRKCE, PRKCG, PRKCQ, PRM1, PRMT8, PROB1, PROCA1, PROSER1, PROX1, PROX2, PRPSAP2, PRR13, PRR16, PRR18, PRR20C,
PRR23D1, PRR23D2, PRR25, PRR36, PRR7, PRSS29P, PRTG, PSD2, PSMA2P1, PSMA2P2, PSMB9, PSMC1P12, PSMD10P3, PSTPIP1, PTCH1, PTCRA, PTEN, PTGER1, PTGES2, PTGS1, PTH, PTH2, PTP4A1P3, PTPN22, PTPN2P2,
PTPN6, PTPN7, PTPRC, PTPRCAP, PTPRJ, PTPRO, PTPRT, PTPRVP, PTRHD1, PURA, PVRIG, PWWP2A, PWWP2AP1, PXDNL, PYCARD, PYGO1, R3HDM2P2, RAB26, RAB30, RAB33A, RAB37, RAB39A, RAB39B, RAB3A, RAB5B,
RABGAP1L, RAC2, RAD51AP2, RAET1K, RAG1, RALGPS2, RAPGEF3, RAPGEF5, RARRES2P1, RARRES2P4, RASA4, RASA4B, RASA4DP, RASAL1, RASGEF1B, RASGRF1, RASGRP1, RASGRP2, RASGRP3, RASSF2, RASSF5, RASSF6, RBAK-RBAKDN, RBM11, RBM14-RBM4,
RBM38, RBMXP1, RC3H2, RCC2P3, RCC2P8, RCSD1, RECK, REEP2, REL, RELB, RELL2, REM1, REM2, RERE, RESP18, REST, RETREG1, RFPL3, RFPL3S, RFTN1, RGS1, RGS13, RGS16, RGS18, RGS2,
RGS22, RGS8, RHEBL1, RHO, RHOG, RHOH, RIBC1, RIC1, RIMBP3, RIMBP3C, RIMKLA, RIMS3, RINL, RLN1, RLN2, RMI2, RNASE11, RNASE9, RNASEH2C, RND1, RNF103-CHMP3, RNF111, RNF139, RNF180, RNF208,
RNF224, RNF38, RNF4, RNGTTP1, ROBO2, ROCK1P1, RPL12P12, RPL12P25, RPL12P6, RPL12P8, RPL13P2, RPL17P43, RPL17P44, RPL21P120, RPL23AP4, RPL23AP53, RPL23AP65, RPL23AP74, RPL23AP84, RPL27A, RPL28, RPL29P23, RPL29P30, RPL35, RPL35AP23,
RPL35AP3, RPL35P1, RPL35P2, RPL36, RPL36A-HNRNPH2, RPL36AP26, RPL37, RPL37A, RPL37P3, RPL4P6, RPL7P3, RPL7P42, RPL7P50, RPLP1P13, RPS15AP32, RPS17P2, RPS19, RPS20P1, RPS20P32, RPS26P21, RPS26P4, RPS2P24, RPS2P32, RPS2P35, RPS2P48,
RPS2P55, RPS4XP16, RPS7P15, RPSAP15, RRAGD, RS1, RSF1, RSPH1, RSPH14, RSPH6A, RSPH9, RTL3, RTN4R, RTP2, RUBCN, RUFY2, RUFY4, RUNX3, RWDD4, S100Z, S1PR2, SALL4P6, SALL4P7, SAMD10, SAMD7,
SAMD8, SAMSN1, SASH3, SATL1, SAXO2, SBK3, SCGB1C1, SCML2P2, SCML4, SCN10A, SCN2B, SCN3A, SCN4A, SCNN1G, SCRT2, SDAD1P1, SDHDP6, SDR42E1, SDR42E2, SEL1L3, SEMA3G, SEMA4A, SEMA4D, SEMG2, SENP2,
SEPTIN1, SERPINA9, SERPINH1P1, SERPINI2, SERTAD2, SERTAD3, SETD2, SETDB2, SETP16, SETP21, SETP9, SFTA2, SGCA, SGK1, SH2B2, SH2D2A, SH2D3C, SH2D5, SH2D7, SH3BP1, SH3TC1, SHISA8, SHISAL2A, SIAE, SIDT1,
SIGLEC10, SIGLEC11, SIGLEC17P, SIGLEC22P, SIK1, SINHCAFP1, SIT1, SKA2P1, SKAP1, SKOR2, SLA, SLAMF1, SLAMF6, SLAMF7, SLC10A2, SLC12A5, SLC12A8, SLC15A3, SLC16A6, SLC17A6, SLC17A9, SLC22A12, SLC24A5, SLC25A19, SLC25A1P3,
SLC25A33, SLC25A3P2, SLC25A4, SLC25A47P1, SLC28A3, SLC29A3, SLC2A5, SLC34A1, SLC34A3, SLC43A3, SLC46A2, SLC46A3, SLC4A9, SLC5A10, SLC68A1, SLC6A13, SLC6A16, SLC6A18, SLC6A21P, SLC6A5, SLC7A10, SLC7A5P1, SLC9A3, SLC9A3P2, SLC9A3P3,
SLC9A5, SLC9A9, SLCO4C1, SLFN11, SLIT1, SMAD9, SMAP2, SMARCE1P1, SMCO1, SMCO2, SMDT1, SMIM1, SMIM14, SMIM18, SMIM24, SMIM35, SMIM45, SNAI3, SNAP23, SNAPC5P1, SNRPCP14, SNRPCP4, SNRPD2P2, SNRPN, SNURF,
SNX20, SNX22, SNX25, SNX29P1, SNX29P2, SOBP, SOCS1, SORCS3, SOWAHD, SOX11, SOX14, SOX30, SOX5, SOX8, SP140, SP3P, SP7, SP9, SPACA9, SPAG8, SPARCL1, SPATA1, SPATA12, SPATA2, SPATA24,
SPATA31A5, SPATA31A6, SPATA31B1P, SPATA31D1, SPATA31E3P, SPATA31F1, SPATA32, SPATA45, SPDYE15, SPDYE22P, SPDYE8, SPECC1L-ADORA2A, SPEF1, SPI1, SPIB, SPIC, SPINK2, SPMAP2, SPMIP9, SPNS2, SPO11, SPOCK2, SPTBN4, SPX, SPZ1,
SQLE, SRL, SRMS, SRP72P2, SRPK3, SRRM4, SS18L2, SSH2, SSTR2, SSTR3, ST13P16, ST14, ST18, ST6GAL1, ST6GALNAC6, ST8SIA3, ST8SIA4, STAC3, STAMBPL1, STAP1, STARD6, STIM1, STIM2, STK17B, STK35,
STPG2, STPG3, STRBP, STS, STX11, STXBP6, SUMO2P1, SUMO4, SUSD3, SUSD6, SUZ12, SWAP70, SYCE1L, SYK, SYN2, SYNDIG1L, SYNE3, SYNGR2, SYNGR3, SYNGR4, SYT11, SYVN1, TAB2, TAF7, TAGAP,
TARDBPP1, TAS1R2, TAS1R3, TAS2R38, TAS2R62P, TATDN1, TBC1D1, TBC1D10C, TBC1D26, TBC1D27P, TBC1D28, TBC1D3C, TBCC, TBP, TBPL2, TBX10, TBX21, TCEA1P1, TCEA1P2, TCF21, TCF3, TCF4, TCL1A, TCL1B, TCN2,
TCP10L3, TEC, TECPR2, TECRP2, TESPA1, TET3, TEX101, TEX14, TEX22, TEX28, TEX29, TEX35, TFCP2L1, TFEB, TFEC, TG, TGDS, TGFBR3L, TGIF2, TGM6, THA1P, THAP12, THAP12P1, THAP12P4, THAP12P7,
THBS4, THEM7P, TIAM2, TIFA, TIFAB, TIGD3, TIGD4, TIGIT, TIMP4, TLE6, TLK1P1, TLL2, TLR1, TLR10, TLR12P, TLR4, TLR6, TLR7, TLR9, TM6SF1, TMA16, TMC8, TMCC2, TMCO5B, TMED8,
TMEM100, TMEM130, TMEM131L, TMEM132B, TMEM132C, TMEM151B, TMEM154, TMEM156, TMEM161BP1, TMEM202, TMEM229B, TMEM235, TMEM255A, TMEM38A, TMEM63C, TMEM65, TMEM86A, TMIGD1, TMOD2, TMPRSS12, TNF, TNFAIP3, TNFRSF13B, TNFRSF13C, TNFRSF14,
TNFRSF17, TNFRSF18, TNFRSF4, TNFSF11, TNFSF8, TNFSF9, TNNI1, TNNI2, TNNT3, TNPO1P2, TNRC6A, TNRC6B, TOMM20P3, TOPORSLP, TOX, TP53INP1, TPD52L3, TPMTP1, TPRX2, TPSD1, TPTE2P5, TRAC, TRAF1, TRAF3IP3, TRAF5,
TRANK1, TRAPPC11, TRAPPC2, TRAPPC6A, TRAV36DV7, TRAV39, TRAV41, TRBV30, TRDC, TRDV3, TREM1, TREML2, TREML4, TREX1, TRGV3, TRGV5, TRIB1, TRIB2, TRIM42, TRIM49C, TRIM51BP, TRIM51JP, TRIM53BP, TRIM55, TRIM64B,
TRIM64EP, TRIM69, TRIM9, TRIML1, TRMT112P6, TRMU, TRPC2, TRPC7, TRPM1, TRPM5, TRPV2, TRPV3, TSC1, TSC22D3, TSGA10, TSLIG1, TSLP, TSPAN18, TSPAN31, TSPAN32, TSPAN33, TSPOAP1, TSSK6, TSTD1, TTC19,
TTC21A, TTC24, TTC9, TTLL11, TTLL13, TTLL8, TTPAL, TUBA3GP, TUBA4A, TUBA4B, TUBA8, TUBB4A, TUBB8P11, TUBB8P7, TUBB8P8, TULP4, TXK, TXLNB, TYW2, UBA52P6, UBALD2, UBAP2, UBBP5, UBE2CP2, UBE2Q2P12,
UBE2SP2, UBXN1, UBXN11, UBXN2A, UCHL1, UCP2, UFSP2, ULBP3, UMOD, UMODL1, UNC79, UPB1, USF3, USP12, USP17L11, USP17L2, USP17L4, USP17L6P, USP17L9P, USP2, USP8P1, VAMP1, VAV1, VCAM1, VCPIP1,
VCPKMT, VCX3A, VCX3B, VEGFD, VLDLR, VN1R11P, VN1R13P, VN1R67P, VN1R82P, VN1R84P, VN2R17P, VNN2, VPREB3, VSX2, VTA1, VTA1P2, VTI1BP2, VWA3A, VWA5B2, VWA7, WAC, WARS1, WARS1P1, WAS, WDFY4,
WDR26, WDR54, WDR76, WDR87, WEE1, WHAMM, WHRN, WIPF1, WNK1, WNT10A, WNT10B, WNT8A, WSCD1, XIRP1, XK, XKR6, YBX1P10, YBX1P2, YBX1P6, YBX1P8, YEATS2, YPEL1, YPEL4, YPEL5, YTHDF1P1,
ZAN, ZAR1L, ZBED1P1, ZBTB32, ZBTB42, ZBTB8OSP2, ZC3H12D, ZCCHC7, ZDHHC4P1, ZEB2, ZFAND4, ZFHX3, ZFP36, ZFP36L1, ZFP92, ZFPM1, ZFRP1, ZFYVE26, ZHX2, ZMIZ1, ZMYND19P1, ZNF10, ZNF101P1, ZNF107, ZNF136,
ZNF157, ZNF17, ZNF217, ZNF253, ZNF256, ZNF267, ZNF273, ZNF280C, ZNF285BP, ZNF286A, ZNF286B, ZNF296, ZNF322P1, ZNF367, ZNF395, ZNF402P, ZNF423, ZNF430, ZNF431, ZNF44, ZNF441, ZNF486, ZNF490, ZNF513, ZNF525,
ZNF540, ZNF543, ZNF563, ZNF572, ZNF574, ZNF603P, ZNF608, ZNF626, ZNF66, ZNF671, ZNF675, ZNF680, ZNF681, ZNF682, ZNF705A, ZNF705D, ZNF705G, ZNF706, ZNF709, ZNF70P1, ZNF718, ZNF724, ZNF729, ZNF730, ZNF737,
ZNF738, ZNF763, ZNF80, ZNF804A, ZNF805, ZNF827, ZNF831, ZNF837, ZNF85, ZNF860, ZNF876P, ZNF878, ZNF90, ZNF93, ZNFX1, ZPBP, ZPBP2, ZSCAN5C, ZSWIM7, ZYG11A
